Tristetraprolin (TTP) destabilizes mRNA
Homo sapiens, Harmonizome dataset Reactome Pathways 2014

Set type: pathway

Genes (17):
- DCP1A (decapping mRNA 1A)
- DCP2 (decapping mRNA 2)
- DIS3 (DIS3 exosome endoribonuclease and 3'-5' exoribonuclease)
- EXOSC1 (exosome component 1)
- EXOSC2 (exosome component 2)
- EXOSC3 (exosome component 3)
- EXOSC4 (exosome component 4)
- EXOSC5 (exosome component 5)
- EXOSC6 (exosome component 6)
- EXOSC7 (exosome component 7)
- EXOSC8 (exosome component 8)
- EXOSC9 (exosome component 9)
- MAPKAPK2 (MAPK activated protein kinase 2)
- TNPO1 (transportin 1)
- XRN1 (5'-3' exoribonuclease 1)
- YWHAB (tyrosine 3-monooxygenase/tryptophan 5-monooxygenase activation protein beta)
- ZFP36 (ZFP36 zinc finger CCCH-type)
